# hsa-miR-340-5p

Organism: Homo sapiens
Source: ENCORI (starBase), predicted sites supported by Argonaute CLIP-seq

Targets (3024):
TMED7 PDCD6IP TCL1A CCNC MOSPD1 NID2 ISCA1 IDS RCHY1 IGF2BP1 MAP3K3 C4orf33 FAM135A UFL1 PCDHGB2 RARA REEP3 MTDH NXPE3 ROCK2 TTC3 DEK ACTR3 NDUFA5 ZNF37A
TENM3 PRKAR2A LATS1 LASP1 CDH5 ARL13B ANKRA2 AFF4 MOB4 MYD88 FAM177A1 MINPP1 MOB1B PUM1 DCAF7 KLHL5 BMAL2 NCOA3 TWF1 ZNF146 SRSF10 CEP20 MORC3 SCD JCAD
PCSK6 PGGT1B TGIF2 APP ACVR1 PLPP3 KLF6 ZNF292 LATS2 MTRR GASK1B CLP1 IL1RAP GDI2 TGFBR1 RPIA SLC71A2 HOXA3 HMGA2 PFKFB2 PICALM MALT1 DIO2 ARL5A FBXW2
HTATIP2 SH3BP5 NOTCH2 ZFPM2 C5orf15 PCDHGA12 RERE PARD6B LYN KCNJ11 MKNK2 MT1E RNF214 MCL1 FNIP1 MTUS1 ACLY LIMS1 RIMOC1 GLO1 LPCAT4 BCLAF3 PCOLCE2 CMTM6 MRGPRF
PRPSAP2 HTRA2 DLD ARID4B PREX2 SEPTIN10 ASF1B RNF146 RBM3 PLD1 FZD7 TUB TBP PTPRG ACIN1 APPL1 URI1 OCRL OXR1 ZBTB5 WTAP PSME4 ING3 RBM8A NME1-NME2
CDK2AP2 THBS1 SSBP2 DAPK1 PPP1R12C MMRN1 TEAD1 RTF1 PTEN PROSER1 CEP97 FLRT2 RRAGD DICER1 NABP1 MIA3 SLC9D1 KDM6A PRNP DSCC1 GNG2 ZNF384 APPBP2 ELMOD1 NCOA2
RNF182 SCN2A PRPSAP1 BCL2L2 PCDHGA1 ZBTB21 FEM1B TMEM39A PKD2 HNRNPLL NFIB UTRN SH3RF1 TTC5 BRWD3 CDCA7 ESYT2 LRPPRC TAF15 AC004593.2 SNCA ZBTB25 BUB1B MAP3K2 ZBTB44
ANKRD11 XPO7 HERPUD1 MEGF9 ZNF652 NUP62 MEIS2 TCAIM RALA CSNK2A1 LPP TUBE1 N4BP2L2 STEAP2 ZFX TSN HNRNPA2B1 NIN DNAJC19 SMAD7 CFL2 GPRC5B MYOF RNF103 YAF2
VCF2 ICE1 BMP2 STRN SSR3 CCDC71L LNPK LEPROTL1 CXorf38 EGFR RRAS2 NUP160 ANKRD17 ERH HOOK3 FECH TMF1 SPPL2A PUM2 CCPG1 ADCY6 TOB1 RPRD2 IP6K2 RPS6KA5
PROX1 HLF CLIC4 FAM174A DUS4L-BCAP29 SART3 CCNG2 BNC2 PRICKLE1 CLASP2 PRKAB2 MYO6 CD69 CLTC FMR1 MYLIP CXXC5 SEPTIN7 KLHL9 TIPRL SHOC2 TUT4 GAB1 RHOU AC093525.2
SMURF1 HELZ DCAF8 RNF126 KDM4A SMIM3 SON CLCN3 TMEM70 TBX3 TMEM18 NIPAL3 GALNT3 U2SURP MBNL3 ZBTB20 PBRM1 MTBP MYH9 DNAJB1 CYTIP POM121C KIF5B CEP170B MARCKSL1
TMEM248 SPARCL1 AUH CHORDC1 VCF1 BET1 FAT3 PLEKHA3 JADE1 SIRT1 DIDO1 C1orf198 UBXN4 HOXA10 AC068547.1 PBX1 WWC3 KDM5B CLCN5 RNF122 SLMAP TRIM44 DSTYK RAP1A AC118553.2
CAV1 TET2 ARID2 SREK1 EIF2AK2 CDH8 ZHX3 KRABD5 CCDC82 LYPLA1 DDX5 OTUD7B B3GALNT1 POM121 AKAP1 GSKIP MYO10 ANGPT2 HNRNPH3 SUCLA2 EPHA2 ARSB DNAJB6 SDC4 WWC2
TTBK2 TIMCC PCDHGA3 CTNND1 PUS7L HIF1A NPTX1 ATP6V0A2 ETFDH EDEM1 AP3M1 RBL2 PSD3 CERT1 SPTLC2 ST6GALNAC3 ARID5B GABRA4 GAS7 OTULINL SMIM13 PACRGL SIKE1 POGZ TOP2A
SMAD9 EMC6 CSGALNACT2 RPE SGCE PPP3CA USF3 PPAT FUBP1 PAK4 ANKRD29 ANTXR1 GOLM2 LRIG2 POLR2D PRKCA PHTF2 IFT54 ZNF780A PCDHGA4 LONRF2 SLC30A9 RAB21 SKP1 SLC2A1
SLC67A2 FBXL12 GPATCH2 LRP11 TMEM245 MTMR9 WIPI1 PRRC1 SEC23IP JMJD1C SLC4A10 GRHL2 C2CD5 NOM1 ATP2A2 ZFP36 RPL34 SGPP1 SPATA18 ELF1 SNW1 CLDND1 SLC30A7 TENT4A HNRNPUL1
PLAG1 DENND5B NAPB INSIG1 IRX2 SMAD4 ARPC5 MYLK NFATC3 ATL3 ROBO1 ZBTB34 TTC33 PTX3 EZR KANSL1 LAMP2 VEZT NAA25 RBM24 ZDHHC8 UNG B3GALNT2 SLC35B4 KPNA3
RIN2 PDE3A RALYL SELENOI CSF1 CENPC CPNE3 CUL5 MAD2L1 PIK3CB CDH17 ARL4A ITPRIPL2 IQGAP2 ERI2 ACAP2 SLC1A3 BBX CDYL SEC24D JUND UBXN2B ANKRD10 TBX18 ZNF333
PCNX4 SPRY4 ATP2B4 RAC1 NSUN3 MFSD6 SWAP70 EFCAB14 RNGTT SPCS2 NUDT21 LYSMD2 VHL CARD8 DDX19A TLCD4 PIEZO1 ZNF326 PCDHGA5 ZNF275 RFWD3 ADPGK COMMD3 SIVA1 RAPGEF6
AP001273.2 SLC1A1 C1QL3 ZFP30 ESM1 ZNF543 ABHD3 PEX2 SPTBN1 IREB2 MATCAP2 HIBADH ARHGEF40 LAPTM4A PHLDA1 TMEM185B LMBR1 EIF5B TMEM184C STK4 ATP8A1 EEA1 ASNSD1 DCAF5 SH3BGRL
ADAMTS2 CAMSAP2 MAPK8 MAPK1IP1L ST3GAL6 DIXDC1 HERC2 ANKRD13C AK3 NID1 CAMK2N1 MITF CDK6 MTHFD2 ID4 MYCBP2 CRKL PPP1R9A ARF6 NT5E ZNF791 KIAA0232 LRIF1 BUB3 TMEM64
PARG SLC7A11 TSLIG3B MRPL19 NHSL1 FOXJ3 MPHOSPH6 RECK MDM4 MLLT10 PLAUR ADRB1 MTUS2 ZHX1 CCNI RC3H2 FLI1 SPCS1 AKAP12 TPX2 KIF21A SMNDC1 DHCR7 ZMYND8 APBB3
ATP8B1 SHISA5 ELMOD2 MIER1 FLCN NTRK2 SSRP1 DZIP1 TRIM24 CEP43 TRPC1 MARS2 PCDHGB6 TGOLN2 CCDC138 EEF1AKMT2 SIK3 FNDC3B RPF2 AC244197.3 INO80D FBXL3 ARNT MAP4K4 DDX3Y
IFFO2 CPSF2 HMGN1 FNBP1L POLR1F NOTCH3 RAB22A TNFRSF10D KLF12 HSPE1 SS18 WDR36 ME1 THOC2 DCP1A KIF14 FBXO8 CMIP ETV3 SAMD10 SKIL GPCPD1 RHOJ SURF4 MADD
BMP6 INO80 ZC3HAV1L ACTL6A PEX5L MESD FOXP1 PALM2AKAP2 STOM MYO5A ZNF227 ASAP1 ANKFY1 FZD6 SRSF4 PDE7B MTCH2 DIRAS2 KCTD20 BBS10 RASSF3 CAMK2D YIPF4 ZSWIM6 SPCS3
PRP4K CAND1 SREK1IP1 SOS1 REL MCC RCBTB1 TUSC3 ETNK1 LIN7C KMT2E CD200R1 HHIP HDAC9 VEGFC CDC37L1 PDLIM5 KRR1 BTF3L4 CASP7 MACROH2A1 MAT2A CENPH MEF2A NKTR
RBM27 LYRM7 STX2 RRAGC SMIM14 CCNL1 CCDC6 DNMT3A LMAN1 SEPTIN2 F3 XRN1 HOXD13 GNPDA2 RAPH1 AP5M1 RHOT1 DCUN1D5 MOB1A WSB1 RAB40B MAP4K5 SLC41A2 GSPT1 NCBP1
ZNF451 CD53 PAN3 VPS36 APH1B BAG4 LYST DORIP1 EIF1AD MTERF1 SNX5 BCL11A REV3L SNX1 RNF217 CHMP4B EAF1 RAB14 IRF2 WDR3 PRDX6 THUMPD1 PDE5A ZNF248 SORL1
ARMCX1 SRP72 STRN4 STARD13 EIF4E MYNN GAPVD1 SFXN1 TCF3 C1GALT1 EPS15 DCTN5 XPOT YTHDF1 HNRNPD CDK2 HOXC8 VGLL4 C1orf35 GIPC2 CPD CYTH3 RAB9A RAB5A CHD7
MICU3 ARFGAP3 PCNX1 PPP1R14C PMAIP1 PDGFRA RNF19A TRUB1 SKP2 CEP85L ZBTB38 OSBPL2 TCF12 VEZF1 CNIH1 TCERG1 SLC2A3 GPR137B TNRC6A TRIB3 PIK3C2A SOD1 GOLT1B HNRNPA0 SERP1
SHTN1 CDK4 SLC35F5 TMEM131L HEG1 TRMT61A RP2 EIF2A SGMS2 TARDBP STOX2 IRF2BP1 PAXIP1 PLAGL2 SSH2 TOR1AIP2 SOWAHC MECP2 LRCH4 NUCLEOLIN ARHGAP5 PLEKHA1 TSC22D2 CYB561D1 ST3GAL4
DONSON MCM4 DPP8 TCIM NNT CNOT12 AASDHPPT MRPL17 UTY BRCC3 PHLDA2 HIPK3 MAPKAP1 MORF4L1 EIF4B SUCO MAL2 DIP2B ICMT YWHAH MEX3C CRLF3 IARS2 MGAT4A BCOR
MED13 KCTD10 TLE3 ESRRG ASCC3 FRAT2 RUNX1 SRSF6 BSDC1 PPP1CC FBXL16 IRF1 ZFHX4 ZFYVE16 TBK1 CALU GUCY1A2 ETV1 PCDHGC3 TEK USP22 RYBP FBN1 PBX3 NUP188
ZFAND6 FHIP2A VPS26B POLE3 BAZ2B ALG11 FAM8A1 PCDHGC4 MOSPD2 FOSB MLLT1 UBQLN1 DNAJC13 N4BP1 ANKRD40 FAM199X CPSF6 MFAP3L ATN1 TCP1 CDK19 PTMA RAB6A MYO1B PPM1D
MTX3 HOXA5 BAZ2A MACF1 CLIP4 NPTN RABGEF1 KCNIP4 MTREX TRAPPC2 TSHZ3 NUFIP2 RAB23 SHMT1 FAM20C PCDHGB3 PIP4K2C ADGRL4 ZNF207 NLRC5 GNAI1 NPHP3 PDCL LHFPL2 UBE2E3
BMPR1A TNIP2 TRIB1 ITPRID2 ANKLE2 PSMG2 KAT6A FAM13B PTBP1 AKAP11 VPS13B NOLC1 EGLN3 ADNP MSI2 LRRC58 SLC38A1 PIK3C2B PSAP DUSP11 MYC PRTG PSPC1 NCK2 ZNHIT6
PGK1 CCNT1 PAFAH1B1 DSP PDE4DIP CD109 ZBTB33 KLF5 TMED10 NAA30 CNOT6L IQSEC1 RASSF8 RNF152 ZNF155 GABRA1 CDC42EP3 STX17 POU2F1 EIF4E2 SAMD8 FGD6 PRPF18 MPZL3 RAB3IP
METTL16 TNRC6C TRAM1 RFC5 SIX4 SLC20A2 SGTB OSBPL8 LAMC1 EOGT RANBP9 RNF150 ARRDC4 SESN3 GALNT11 RNF11 ETS2 NUF2 TAX1BP1 C21orf91 HNRNPU EMCN DESI1 PNRC2 CIAO1
CXCR4 TYW3 RBM25 KLHL42 MBTD1 ZNF431 B4GALT6 ALAS1 GABPA TRAPPC8 UBXN7 HK2 ACER3 CCSER2 AP3M2 LDLRAD4 RPRD1A FZD5 THAP5 MRGBP GATM AC012184.2 TBC1D15 RANBP2 ADAM17
GSK3B TOMM40 SLK ASB7 CAPZA1 ZMAT3 RRM2 IGF1R ALS2 SLC12A2 MMP1 HDLBP DHX15 ISG20L2 MTMR6 NCEH1 DDX3X ANKRD9 EMP1 PCDHGA2 CHD1 CCNG1 B2M ERBB4 RAC3
HP1BP3 ZNF449 CRK CCP110 RORA LMO7 RBM47 AFF3 ZFC3H1 MAML2 ZBTB8A NUP50 SP3 DNMBP FGD4 VPS4A ANXA1 GCLC ZNF626 MIDN ARL6IP5 TMEM184B DPY19L1 NR2C2 MAF
B4GALT5 RLIM RBM26 TMEM87B PDE10A RETSAT LMNA ZEB1 SCML2 CEP120 SMC2 HTR2A GRPEL2 RAB32 PALLD CAVIN1 ZFYVE26 HOXD3 ZKSCAN1 GABPB1 TLK1 NDUFS1 HOOK1 CTDSPL2 MMP16
EPHA5 TIMP2 RICTOR PPM1A BTF3 CTBP2 DCAF13 NDFIP2 TMX3 ZDHHC3 LEMD3 TRIM2 TP53INP1 ZYG11B LMTK2 DDHD2 MCAM EPHB2 NUP155 FMNL2 MEX3B CHIC1 MXRA7 SNX2 SMC1A
NHLRC3 ZNF714 REEP5 TASOR2 AZI2 ZIC5 FBXL17 KHDRBS1 ERN1 TANC2 ZXDA MTMR10 SHE TANC1 AMMECR1 ATG4C CCDC102A MTMR12 AP3B1 RMP64 VPS4B NPR3 SMAD3 TGFBR3 PAFAH1B2
LARP4 ENOX2 IPO5 ACADSB ARID1B RSBN1 PPP1R15A GPN3 UBE2D3 SEMA7A ZNF507 FN1 STIM2 PTPN13 SPRY2 ZNF367 TMEM65 PTPRJ MCFD2 HECTD2 RAP1B NDFIP1 MXI1 ATP9A FBRS
UBE2J1 WNT5A KCTD1 TM9SF3 NFATC2 PSMD6 KLHDC3 OSBPL3 SF3B1 MYBL1 SACM1L FCHO2 ZIC2 USP32 SORT1 SOAT1 SMARCA1 FAM120AOS NR3C2 ABCA5 CDC73 CCNA2 NCAPG2 PRKDC NT5C1B-RDH14
BCL10 C11orf58 ABCC5 AL355312.5 MTF2 GOLGA8B ANLN HAS2 TFRC FSTL3 MACC1 SENP6 PRKAA1 RINT1 GPX8 ENPP1 ADAR ENAH SLC25A46 NR3C1 FYRD1 AC069544.1 NR4A1 GREB1 SMURF2
SCAMP1 MARCKS PGAP1 UACA UHMK1 ANKRD13D UBA6 SPTLC1 COPS8 DENND4C LAPTM5 DDX46 KCTD5 DYNLT1 XIAP NAP1L1 SPAG16 BMPR2 CAPN7 XRCC5 ANKIB1 CMBL PCMTD1 DDHD1 FRY
ITM2B TMEM268 COL5A2 NAB1 HHEX ZSWIM8 EPDR1 UGDH LYSMD3 PPP1R14B EMSY MGA VAMP3 SLC6A15 CCSAP CHAMP1 CENPU IFITM1 ELOVL6 UHRF2 ETAA1 C17orf58 SYNJ1 PDIA4 PLSCR4
SPAST KDELR1 MEX3A NFAT5 GLUD1 PEDS1 KCNMA1 PLAU AFAP1 ATXN7L1 LTAP1 IFIT5 GRIA4 MKRN2 SLC39A13 KCTD12 TPR PTGFRN PTK2B IPO7 NME2 KDM3B PACS2 ADAMTS5 SEL1L
SLC30A6 HERC4 ANXA5 RNF44 AGO1 NPC1 ZFHX3 ATP6V1C1 SLC25A30 SEMA4C FRMPD4 TMTC3 TIMM10B AFDN LIN28B SPOCK1 DYNC1LI2 MYCL GNS ACBD5 CCNB1 EGR1 AK4 SPART ZNF395
NLK ZNF654 NPHP3-ACAD11 KBTBD11-OT1 VMA21 TTLL7 RB1CC1 RAB2B C5orf22 RAB6B POLR2J EPAS1 CTTN SNAI2 CHRAC1 ZNF304 FRS2 C2CD2 SLC25A24 BLOC1S6 CALD1 SPOPL ZSCAN12 NPEPPS INIP
SLC35A3 ARHGAP11A DCTN4 MED26 CCDC43 CRY2 STT3A IPPK SERPINH1 STX7 CAMK2A PPP1R8 SERPINE2 FBXO28 CANX CHMP3 IPO11 MKRN3 AC098850.3 PCGF5 FAF2 EDIL3 MAP4 CNOT6 GLS
TMPO FKBP7 TMEM33 RAB1A AP001931.2 HIVEP2 FBXW11 CCDC47 PKD1 USP46 USP28 SOX7 ZNF253 BHLHE40 HDAC4 REST PCDHGA7 NIPAL1 EIF5 FKBP14 LRRC57 FSTL5 PPP2R2D FOXO1 PIM1
IFT52 G2E3 PDPN COL1A1 TMCC1 NRARP URB1 ZNF257 MXD1 HYCC1 NSL1 HDAC1 ABL2 TIMP3 MBP NFIA SINHCAF TUG1 OAZ1 PDK1 BOLA3 XIRP2 ZNF587 PTPN14 SRP14
ZNF738 PKN2 FMC1-LUC7L2 TAB3 ANP32E MBLAC2 CYP4V2 PIKFYVE IDI1 BMAL1 PTCH1 SULT4A1 ACTA1 UBE2V2 HES1 COPB1 TXLNA PIM3 BRCA1 MDFIC PANK3 NCBP2 ARID3B PTP4A1 CLDN12
GOLGA8A PTK2 JUN MAP3K20 MFF DEPDC1 ZCCHC9 MEX3D ADK B3GLCT SHROOM3 ARL4C PTPN9 GLUL NUP133 PCDHGA6 ABI1 GPD2 DUSP4 RIC8A ID2 ZXDB DOCK4 F2RL1 SLC40A1
PPFIA1 CHST15 CCND1 MMS22L ZNF736 GK CASD1 KRT80 KIAA1143 ATF7IP AC027644.4 CXADR ZNF254 S1PR1 DMXL1 RAB27A PLEK ZNF83 APAF1 PAWR CHN2 ZNF217 CDC42BPA NEK4 SUV39H2
PAPOLA TOMM70 ZDHHC23 IKBKE ZNF708 CHD2 FAM107B WDR37 LMNB2 EPHA7 PIAS3 NOTCH1 RFX7 ROR1 TRIAP1 CLCC1 ARL1 PLXND1 USP44 PLAAT3 PPP6C CREBL2 PSME3 ATP1B1 SPPL3
SHISAL1 INTS14 PHF20L1 NUDT15 HYCC2 FEM1C SLFN5 RPS6KA3 SLC2A13 PIGM MFHAS1 PTGS2 SNRPC RNF38 TJP2 FAM171B DLC1 AC116366.1 MAP2 VPS37A IGFBP3 TTC7B SH3PXD2A TM4SF1 VPS26A
SLAIN2 DCUN1D2 SERINC1 WIPF1 SETX SNX3 NDC1 PELI1 GALNT7 PURB BNIP3 MMD PAICS TFAM SDCBP PLAA TMEM129 IFNAR1 FMN2 PPP2R5E CHST11 FST DAZAP2 OXSR1 RNPS1
ADIPOR2 MRTFB ZFP36L1 AL135905.2 PDE4D BCAT1 DDX21 SMAD5 NETO2 ZBED4 SHPRH PPFIBP1 SPARC CHD9 MRPL58 TRIM33 STAT1 MOSMO POLK E2F4 CYFIP1 AKT3 USP14 SRD5A1 RBFOX2
SLC6A8 ATAD1 ISOC1 GABRB3 SORBS1 MTX2 KRIT1 PUM3 KITLG GNB4 TMEM170B TXNDC9 TPBG UTP14C BCLAF1 DCP2 RRAGA EFNB1 ANKRD50 KIF11 EREG UBAP2L KPNA1 DDI2 RAD51AP1
RBM5 ERAP1 CD9 ZC3H11A LUC7L2 BNIP2 CARD19 CLASP1 ROCK1 SELENOF ABI3BP DLGAP1 LRRFIP2 TRIM22 DSTN ABLIM3 ZDHHC18 SPTSSA SUN1 PHF2 UBR3 MED12L VCPKMT TENT5C PPP2R1B
MAPK1 FAM217B ZDHHC7 UBE2Q2 MAPKBP1 MPZL2 C12orf75 MAMDC2 DIPK1A MYH10 OTUD6B IL6ST SF3A1 C6orf120 UBE2K PAM STAG1 GINS1 EFNA1 VGLL3 SNRPF PHF12 C14orf132 ANO6 PPIG
ANGEL2 FNIP2 NR1D2 ASAP2 NKAPD1 KPNA5 MAT2B DBR1 ALDH1B1 ZNF513 RC3H1 CGGBP1 STK26 HSD17B12 AGAP1 IKZF2 TNFRSF21 ALG10B RAP2C VPS41 KBTBD8 TACC1 YWHAG SLC7A2 MKRN1
ERG IBTK ZNF92 PRR12 NDST1 FAR1 PPARG JAK1 ANXA3 ARL6IP6 RNASEL CEMIP2 MBNL1 CREB1 G3BP2 SUZ12 ZCCHC2 PTRH1 ZNF776 MBD2 CLK2 RAPGEF5 SEMA6D CYP26B1 LIN54
NUDCD2 USP48 CNN3 ANKH WDR72 ZDHHC21 EXOC5 SYPL1 HIPK1 RNF14 CDK17 NIPA1 GNB1 NRCAM BLTP1 LIMCH1 FOXO3 IRF9 CRYBG3 PPARGC1B MAP9 SPIN1 GRB10 ZNF506 NOL12
RABGAP1L NPAT NFE2L3 C11orf87 GRB7 KCNQ3 EI24 TPM3 MRPL43 SAR1B ZNF800 RASD1 TENT5A FGF12 VAMP4 ATF3 ZDHHC20 PPP4R3A ABHD13 SETD7 SNF8 TCF4 SLC19A2 SORBS2 NFE2L2
TTC9 COL6A2 GRIA2 TRAK2 C9orf72 NUP205 PTPRB TFPI2 STAU2 MRPL18 RELL1 YOD1 KDR PCBP1 MYT1L SIAH2 ZNF562 SNRPB SRPK1 MICAL2 MTR LCLAT1 LIN9 DARS1 UTP3
RNF138 BMP4 SPDL1 RRM1 PSMD12 LDLR CELF2 AZIN1 RDH14 PLOD2 RAVER2 HOXA9 RBM11 ERF SP1 MCMBP PRPF40A PRRG4 KLHL15 LGR4 SPAG9 RHOC MEAK7 RBBP5 GPR37
TIAM2 CYLD WNK1 ABRACL PXN AGPAT5 PDE4B SP4 PMP22 SLC46A3 LZIC STRAP WDFY3 RNH1 TRMT11 SACS SLC37A3 NR2C1 LCORL CLDN11 SSH1 ADAMTS1 BOD1 ACKR3 MRPS6
SOCS3 CDON EML4 LDB3 YY1 PPIL1 PPIP5K2 SYNJ2BP DYRK1A DMD ITSN2 ABI2 DAP3 HOXB4 SPRED1 BTG2 KLHL8 DNAAF5 CCDC88A EPHA4 NRBP2 ATXN10 PDK4 ITPR1 HAUS8
RPLP1 CORO1C DBT BEND7 LHFPL6 SAMD12 OTUD4 KDM1B ZNRF3 OXCT1 SLC11A2 MNAT1 RPL23 ZNF721 CKAP2 CDS2 PRDM2 THAP2 UGCG HOMER1 PGM3 TRPM7 ACSL3 NEMF ZNF320
COL4A1 NR4A2 HOXC11 DDX17 HIKESHI NDUFB5 ITGB8 HERC3 ZNF567 RBM4 CNPY2 MBD6 IRF2BPL TMEM9B CCNE2 FAM222A STAT3 SERTAD2 PTPRM UBE2I ELAVL2 ZNF805 POLR2M RNF115 SNX13
B3GNT5 PLXNA2 U2AF2 CHSY1 ITGB5 PIGK CHCHD7 SGCB NECTIN1 RGP1 TP53RK DNAJA3 PXYLP1 ZNF493 PTN FYCO1 SKAP2 IKZF5 KICS2 PYCR2 DNAJB4 SAMD9L FRMD4B GCSAM CD46
GTF2A1 SLC41A1 PDE12 DHX35 SRGN MSANTD3-TMEFF1 WDR11 PREPL AIMP1 H3-3B GNG13 RNF41 NUP58 MSL1 FAM171A1 ZBTB41 GOLPH3 FHL3 ATP8B2 MIB1 ZNF770 PPARA LEPROT MED28 GFPT1
CCNT2 UAP1 ATPAF1 KLF7 YRDC SOX4 RIT1 DHX9 SLC1A2 FKTN CRIM1 ZEB2 FILIP1 WDR7 ADAM9 PDIK1L CHP1 TRPS1 HERPUD2 PCDHGA10 CHMP7 CHMP2B LARP1 SMAD2 CNEP1R1
WASHC4 ARL2BP MAST3 PI15 UBL3 WDR43 CD2AP HBP1 NOL10 NEMP1 DEPDC1B PCDHGB7 FUT8 CMTM3 PHF8 KMT2D UNKL CUX1 CEP85 NEK7 TOR1AIP1 NEBL TGM2 APOOL CALCRL
DTL SLITRK4 RNF144B UBQLN2 ZCCHC14 GAN PTPN12 METAP2 PCID2 HOMER2 MAP3K12 TAF5 ODR4 ELOVL5 MAFG PI4K2B BLCAP DR1 EDEM3 MRPL42 PRKAR1A DNMT1 HACD2 FNBP4 H6PD
TP53 DCBLD2 F11R LIFR CD47 PGBD2 KCNK1 ARHGAP29 PTAR1 ZNF655 NACC1 PRKD3 TEAD2 USF2 CCN3 ITGAV TES ATXN2L ABITRAM EIF3J CNOT4 DOCK9 PCDHGB5 EIF3A POMP
PCNA STXBP5 IL10RB SLC39A6 RHOBTB3 LMBRD2 NEXN GADD45A MFN2 SMC3 AMY2B ZNF236 KIF26A DYNC1I2 ASPHD2 CTSL NSMCE3 SMC6 MAN2A1 PDP1 MAGI1 ZNF618 ZNF148 TJP1 FZD3
IPO9 SLC2A10 ACVR2B RETREG1 CD44 ARMCX3 ERLIN2 GINM1 FGFR2 UBE2W BLTP2 RPAIN SEC63 PPP2R5A SLC30A1 MPHOSPH10 INHBB GFPT2 TULP4 ELAVL1 PM20D2 PER3 UFM1 PAXBP1 MRPS16
ARID4A MIER3 PMPCB SLC44A5 NKIRAS2 CHMP1B KIAA1586 ALDH1A3 RCOR3 PRKACB SOX5 TMEM167A STYX TMC7 EPG5 PRRC2C CBL RAPGEF2 ZNF141 CAPRIN2 KIFBP LRRC8C ITGA6 HMG20A NCOA1
CAPZB AKAP5 CDC27 CXCL8 YME1L1 LRRC59 DDN TMEM138 AHCTF1 NEK6 NPNT CNTNAP1 POLR1B CEP135 RAB11A RGS16 TNKS2 TMEM100 HS2ST1 ZZZ3 BRMS1L RAB11FIP2 CDK5R1 HAGH ARK2N
SRM UBA2 SELENOK JAG1 VAMP2 PGRMC2 PSAT1 HAUS3 AMOTL1 FOXC1 STX12 ZBTB47 SLIT2 CSNK1G3 ASXL1 POGLUT3 LTBP2 AC008695.1 CPNE8 ITPRIP ZNF503 CKAP5 THAP12 SHCBP1 SLC6A1
ZBTB10 PTPRD RAB10 CETN3 HMGXB4 SH3GL3 EXOSC3 CCDC50 SYNCRIP FDX1 EFR3A TCF7L2 ERO1A LPIN2 MRPL20 SLC25A36 CACNA2D1 EDN1 N4BP2 SASS6 EHD4 RGL1 SRPK2 ARID1A RAB3B
HCFC2 BTBD1 ZNF25 ASH1L TMED5 TNKS GRK2 RIC1 ARHGEF12 KMT2C THSD4 UBE2L3 MPHOSPH9 ZNF267 NCOA7 RESF1 DRAM1 PNISR TOR1B IKBIP QSOX2 CCT6A HNRNPAB ALX4 KLF10
DGKE ARL10 ITGA2 MBNL2 SEMA4B ZDHHC17 PIK3R1 PCP4 MAP7D2 NCAPG SLC35G1 CPOX CCN2 COL12A1 TMOD3 MRPL33 SIPA1L2 NSD2 NALCN TMEM243 WDR26 SMC5 GAD1 FDFT1 MED23
PKIA PCDHGA9 PABPC1 STEAP1B STC1 THRAP3 LMBRD1 NRAS ZCCHC18 CEP290 LGALSL RBIS WASF1 RECQL CDC42 CUL4B PPM1B RTN4 ATXN2 ERLIN1 SCAF11 SLC25A13 SERINC5 NUS1 NRF1
ABHD17B DCAF17 TMEM165 TRIOBP FANCM DPH3 ERMP1 ATL2 CHRM2 ZFP91 ODC1 SFT2D2 NCR3LG1 BIRC3 SLC25A43 TWSG1 TBC1D23 FBXW7 DYRK2 E2F7 LONP2 IGFBP1 SNX7 VLDLR GXYLT1
LSM14A ATG12 FICD DIP2A PJA2 AL358113.1 GOLIM4 LAPTM4B PRKAR2B STXBP3 PREX1 SLC71A1 EWSR1 RAB18 KBTBD6 SECISBP2L USP6NL CRNKL1 CLIP1 VTA1 ATXN7 CPEB4 YES1 SDE2 ATP6AP2
IER5 DUSP6 SRSF8 NAMPT STK35 IL1R1 CAV2 NPPB MAN1A1 TRIM36 TOM1L1 SERBP1 GOPC TPD52 NCKAP1 ZBED3 CSDE1 TOX3 SRPRA MITD1 SNAPC3 CPEB2 RANBP6 GPR180 TMEM168
PDGFC MKLN1 VEGFA RUNX1T1 FGFR3 C1D ELF2 FGF2 ACSL4 ZDBF2 FEZ2 SRRM4 TMEM267 FLT1 PDS5A PDS5B AC019117.1 WDR89 CDH2 COL5A3 HSPA13 TMED8 RCOR1 ID3 PCDHGA11
ZFHX2 BCL2 UBXN2A TGFBR2 BCL9L TAF1 WDR17 NCK1 NUCKS1 SESTD1 NEDD4 LCOR SEC14L1 LRP6 SHC1 ZBTB7A NET1 CEP57L1 ERBIN GATA2 HMGN4 ARRDC3 RBM7 PNRC1 ZDHHC2
EXOSC8 EPB41L2 ACTR2 CENPQ SDHAF4 PTPRC TNPO1 TMEM123 ZNF598 RNF220 ZNF430 PURA MVK FLNB CDK13 RDX ENSA TYMS NECTIN3 STT3B CACUL1 STAG2 ASF1A KPNA6 RFK
PANX1 RNPEP NSD3 YAP1 CALCOCO2 USP25 IQGAP1 ITGA8 PNMA1 OPN3 ELK4 FAM241A CD164 ARL8B PCDHGC5 STX11 PPRC1 RSBN1L LPL LIPA API5 ZC3H4 ACADM MIDEAS LBR
TAF2 POLR2F ACSL1 FERMT2 MAN1A2 REV1 KIF23 WRN CPEB3 QKI TOPORS DCUN1D1 PCDHGB4 NCBP3 AFF1 PTTG1IP CDKN2A CDC23 SNTB2 LUC7L ZNF33A UBN2 YTHDF3 TMEM106B SZRD1
KLHL28 ALDH2 ZNF24 CYP1B1 TIMM23 ZC3H7A NMD3 SOX2 DCUN1D4 AR SKI MED14 NBDY PPP1R15B STARD4 AHR CHL1 ANKRD1 SEMA3D AP1AR KBTBD2 FBXO22 CGN ONECUT2 NAA50
PPP1R26 TMEM68 STK39 CAPN10 GPATCH2L GNPNAT1 NDN DUSP2 SLC4A1AP VCAN H1-0 DPY19L4 PHC3 LRP12 FAM76B FAT1 CPNE1 KLHL2 MTURN WASF3 HNRNPC PPP1R3B TSC22D1 QSER1 PPTC7
ATE1 MED13L TATDN2 CLDN1 ZFP36L2 RBM12B RAD23B CMTR2 GET1 SAR1A CHUK KRAS CD200 TBC1D8 WASL PWWP2A CCAR1 PLAT EPB41L5 ZBED6 SH3YL1 DUSP5 MYL12A FZD8 ALDH9A1
CAPRIN1 GUCY1B1 ENOPH1 H2AZ2 PCDHGA8 RSF1 SCARB2 FAS CAST FRMD3 TET3 ZNF624 RASEF SMAP2 MAPK9 CDH10 PPP1CB KIAA1671 TMEM237 STK38L PERP VANGL1 ZC2HC1A CMPK1 PCBP2
SEC11A RBBP6 PPIL4 TMX4 PDGFB MGST1 AMD1 TCP11L2 POLR1C CXCL5 RNPC3 FBXO21 FBN2 PEBP1 CCDC68 USP7 GLCE WDR77 BICD2 PPP3R1 GTF3C2 SLF2 ATP13A3 CERS6 STK17B
USP1 UBR5 MAML1 RGS5 VPS29 MSH2 TLL1 STC2 CEBPD RRP15 SOCS4 GNAQ GATA6 DNAJC10 NHLRC2 GALC LARS1 SELENOT PEG3 MTPN EVI5 SNAP23 MFSD8 SERPINB9 FBXO30
JMY CBFB AVL9 KIDINS220 KMT2A VPS13A ADD3 SPTY2D1 GPR137C SPIN4 ATRX NUDT4 DESI2 FYTTD1 TAF13 PDZD8 ARCN1 SERINC3 ATF1 AGPS FOSL1 ANP32A MAP4K3 ACTR10 CTNNAL1
SBDS SEC23A PSEN1 PDCD4 TNFRSF10B EHBP1 SYTL4 PHYHIPL KIFAP3 ABCA1 ETS1 PLAC8 BMI1 CD36 KDM7A YWHAQ ZSCAN9 LYAR UTP23 ZNF746 CTHRC1 FGR MET SNX6 CCDC186
TNFAIP3 CTBS CDCA3 ORAI1 BHMT2 HNRNPF RAD50 IRAK1BP1 DDR2 TMEM263 DTX3L KLHL24 KDM2A SORCS2 ARHGEF10 ATP6V0C ENC1 FNDC3A G3BP1 NOL11 CREBRF UBE2Z PTGR3 PNMA2 CXCL12
GMFB TMX1 C5orf24 FAT4 NRP2 ZNRF2 ZC3H6 RB1 BMP2K KPNA4 WNT5B BUD23 DUSP19 PHF3 RNF34 USPL1 LY75 CHST3 SETD3 HNRNPK ACSL6 SOCS1 SPIRE1 CBR4 PRRX1
CNOT1 PANK2 M6PR LMNB1 IPMK NUDCD1 SH3GLB1 KLF3 SEC24A MPZL1 STX6 CCNY TGIF1 SH3KBP1 PLCG2 ZC3H12C GDAP2 ITFG1 BTG3 YIPF5 OSTM1 ATF2 TNS1 CREBZF CBX3
POFUT4 JARID2 SLC4A7 CEP68 WWTR1 CDC50A TMEM167B PDGFRB PGM2 SPRED2 OTUD1 YTHDC2 ICE2 LYRM2 UVRAG FH BPNT2 NREP FAM91A1 BECN1 RGS4 EIF4G2 MTMR1 FOXN2 HNRNPDL
TGFA GPSM2 MAST4 TBC1D32 LIX1L PAQR3 SEL1L3 ZSCAN25 RNF13 ARL5B EP400 ZMYND19 GNG12 GNA13 TRAF5 L3MBTL3 NRXN1 HMBOX1 LTV1 FOXF1 IFNE TSEN15 TDG OGT SUMO2
IDH1 MEF2C DNAJA2 MINDY2 ATAD2 ATP1A1 BAZ1B SLC5A3 XPO4 DUSP1 MED17 ATXN1 ELL2 TPD52L2 WEE1 PCMTD2 TRIM37 ARFGEF3 AIDA MTAP TFPI TM9SF2 BCAP29 SCML1 METTL9
CCDC144A MZT1 NIPBL RCN2 PPP6R3 EIF1AX SLC6A6 EFNB2 PLSCR1 VCL LTN1 CASK NPM1 CCND2 DFFB PAG1 APLN ZNF264 SBNO1 SHC3 YWHAZ RBMS1 ASXL3 SLC16A9 SLC39A10
CLOCK RHOA RBAK TLNRD1 PIBF1 FRYL HAPSTR1 CPED1 TPI1 RNF24 BRD1 DNMT3B BNIP3L VMP1 EIF4G3 HRH1 ECT2 AC136475.9 GCLM RHOQ PHF10 HECW2 KIF5C SVIL SMIM15
SEC22C AEBP2 CLEC2D SOS2 RGMB CABP7 TBX15 PRKAA2 SLC16A1 CLCN4 PODXL SEC62 RABEP1 DLL4 SOCS5 UFC1 ZNF107 GLIPR1 DLAT PTPN4 SNX16 CD93 MAP1A HS3ST3B1 POLR2K
WDR47 WDFY1 TTC39C CDC50B RAN LNPEP ERRFI1 RIF1 CFAP97 GTPBP1 ANKRD12 FIGN SLC26A2 USP24 E2F3 ARF4 FAM3C SNX9 KLF2 MRS2 SLC26A11 TAF3 HSPH1 LONRF1 PLEKHF2
DENR ADARB1 RNF2 POLR3B NFKB1 GPAT3 CDCA4 TSPAN14 ARL4D TBL1XR1 RBPJ F2R MARCHF7 TRAM2 AKTIP CALM1 DCPH1 ETV5 CADM2 CREB5 PTPRE RIMKLB IRF4 PCDHGB1 DPY19L3
FRMD6 SVIP HIPK2 LRRC40 RRM2B MAPK6 TMEFF1 LPCAT1 ELK3 TOMM20 PCDH7 ARSK TSPAN3 NCSTN PIK3IP1 ATRNL1 LRRK1 PPP1R12A CD59 CTDSP2 SCP2 DEGS1 NRP1 ZNF680 SLC38A2
ATP2B1 CHML MYO1E POPDC1 STRN3 TMEM14A ATP11A LXN BTBD10 METTL15 PRDM1 KDM6B RALGAPA2 IPCEF1 ZFAND5 HSPA8 MRI1 TNS3 TENT4B EEF2K SLC44A1 MIGA1 ZBTB39 ACTN2 HSBP1
TSHZ1 TNFRSF11B AP2B1 SLC25A3 UBE2D1 ECH1 NEDD1 TBC1D9 MACIR FBXO33 RHOBTB1 CCN1 ZNF678 PCDH10 SMARCAD1 ZBTB18 DCLRE1B RAB8B VPS54 LRIG1 BRWD1 LARP4B MANEA ALCAM ZNF644
FARP1 ATP11C LPGAT1 HACE1 ARPP19 TGDS PIP5K1C PABIR2 ZNF445 SNRK EFEMP1 NUB1 ITCH SLC25A25 TXNL1 RAP2A CDC123 ATP1B3 HLTF C3orf70 CA2 ZFP1 ERI1 GCA
